Gene list: Nasal Allergies
Species: Homo sapiens
Database: Harmonizome dataset DisGeNET Gene-Phenotype Associations
Link: https://www.disgenet.org/browser/0/1/0/C0847614
Set type: phenotype
Association: gene-phenotype associations curated from genetic association studies
Measurement: genetic association by data aggregation from genome-wide association and other genetic association studies

Genes (10):
- IFNG (interferon gamma)
- HDC (histidine decarboxylase)
- TAC1 (tachykinin precursor 1)
- HNMT (histamine N-methyltransferase)
- IL10 (interleukin 10)
- IL5 (interleukin 5)
- ADAM33 (ADAM metallopeptidase domain 33)
- CCL5 (C-C motif chemokine ligand 5)
- TNF (tumor necrosis factor)
- ICAM1 (intercellular adhesion molecule 1)
